Organism: Homo sapiens
Source: ChEA3 tissue library, endocrine glands
Content: genes co-expressed with the factor in samples of this tissue

Co-expressed genes (300):
USP34, RANBP2, ZMYM2, HECTD4, UBR3, HECTD1, DMXL1, SETX, RP11-632K20.7, ERCC6, RABGAP1, MON2, BLTP1, NF1, USP9X, BPTF, PCM1, UTRN, MDN1, MYO9A, KDM4C, SETBP1, MED13L, MTR, PPP6R3,
NR2C2, CAPN7, ARID1B, RALGAPA2, FER, BIRC6, VPS13C, MYCBP2, VPS13D, CHD6, CREBBP, PUM2, TNKS, GOLGB1, WDFY3, DNAJC13, TASOR2, CPLANE1, DIDO1, SCAF8, ALMS1, HUWE1, ATXN1, DOCK1, ZFYVE9,
KIAA1671, MAP3K2, CNOT1, RAPH1, SLC5A3, LCLAT1, CRYBG3, MPDZ, SYNE2, HERC1, PIK3R4, PIKFYVE, PBRM1, CEP192, SPG11, RELCH, NIPBL, FNDC3A, SMAD2, NSD1, RAB11FIP1P1, WDR7, PHIP, ERVW-1, KIAA0825,
GOLGA4, ZNF740, SPEN, RAPGEF2, NFIA, FGD6, FBXO42, AP000769.1, SPTLC3, TASOR, ERCC6L2, AFF1, DDX17, VPS13A, DYRK1A, ZXDC, TNRC6B, REV1, EIF4B, BICRAL, WAPL, LRRC37A4P, ZBTB20, CTD-2553L13.7, AKAP11,
ZNF638, DDX10P1, KMT2A, VPS13B, THADA, ZNF621, APOL4, RREB1, CFLAR, DENND4C, SASH1, FAT4, CDK13, PHF3, DNM1P47, ZNF471, SHPRH, B4GALNT2, NOPCHAP1, SMAD4, RABGAP1L, DDHD1, CEP350, RP11-124L9.2, N4BP2,
NR3C2, RALGAPA1, ZBTB44, TRRAP, LRBA, ITSN2, ZZZ3, JMJD1C, ERBIN, AC124312.1, PFKFB2, ZNF148, RP11-106E7.1, ZNF84, SP1, RP11-317B17.4, DOP1A, TENT2, TRIM2, CLN5, KMT2C, RP11-848G14.5, DDX18P5, PPP4R3B, CLDN20,
ATP1B1P1, SEMA4D, PTPN13, CBX5, TBL1XR1, RNF169, RP11-320P11.1, FAN1, SETD5, AP1G1, HTR1DP1, PATJ, FCHO2, SCAF11, SLC2A3P4, AC006994.1, FBXO15, FOCAD, ATRN, RP11-289A15.1, AHNAK, DIS3, AC007000.10, NCOR1, ATP9B,
MAGI1, SSR1P1, DYNC1H1, ZNF736, RIC1, KIF13A, STARD13, SON, EP300, SZT2, LRP2, DICER1, RYK, AC003989.4, ZNF354B, OMG, NEK1, ZNF518B, EIF4G3, CLOCK, CLIP4, ZSCAN30, POLI, OTUD4P1, ADGB,
HERC2, UBE2CP1, UBE3A, ZNF41, RP11-12J10.3, TBC1D5, MARF1, CCDC7, RBM33, CEP128, ZNF782, TIGD1, VPS8, LRP6, DDX31, NMNAT1P1, RP11-677M14.6, CYP51A1P3, NBAS, MACF1, SACK1B, LRIG3, ZNF772, CAMSAP2, PIAS1,
TET2, ZNF91, SETD2, FYCO1, RP11-73M18.11, RPAP2, PJA2, FBXL3, MAP3K4, GLIS3, ATG2B, N4BP2L2, ZNF516, AAK1, USP32, ALPK1, CTNND1, BCLAF1, AKAP13, DNAAF9, NFXL1, JADE1, YBX1P3, FRK, RP5-1041C10.3,
RP11-98J23.1, RP11-528A10.2, ARFGEF2, BCL2, EXOC4, DENND11, GCNT1P1, SF3B1, TNRC6C, LRIG1, RPL17P17, INTU, GTF2I, MKRN5P, HIPK3, EPB41L5, BBS9, TRMT9B, PBX1, SNED1, KIAA1328, DCDC2B, ITPR1, RP11-476C8.2, KDM6A,
YEATS2, PTPRS, NCOA2, TOGARAM1, TCF20, INO80, DOCK5, TRIP11, GTF3C1, EFCAB6, ZNF592, WDR19, SMG1P1, BRWD3, ADGRA3, SORL1, RP11-114N19.5, AC104058.1, SLC2A3P2, LARP4B, AFDN, WDR72, STUM, GLG1, MTMR3

Transcription factor: ZNF507 (zinc finger protein 507)
